HP_LACUNAR_STROKE
Homo sapiens, MSigDB 2026.2.Hs, Human Phenotype Ontology

Lacunar stroke. A stroke related to a small infarct (2-20 mm in diameter) in the deep cerebral white matter, basal ganglia, or pons, that is presumed to result from the occlusion of a single small perforating artery supplying the subcortical areas of the brain. [PMID:15834013]

Exact source: HP:0032325

Members (9):
- ARHGEF15 (Rho guanine nucleotide exchange factor 15)
- COL4A1 (collagen type IV alpha 1 chain)
- COLGALT1 (collagen beta(1-O)galactosyltransferase 1)
- HTRA1 (HtrA serine peptidase 1)
- LAMB1 (laminin subunit beta 1)
- NAGA (alpha-N-acetylgalactosaminidase)
- NIT1 (nitrilase 1)
- NOTCH3 (notch receptor 3)
- PIK3C2A (phosphatidylinositol-4-phosphate 3-kinase catalytic subunit type 2 alpha)
